Sp2 (Sp2 transcription factor)
Mus musculus, TFLink, small-scale evidence

Targets (11):
- Mt3 (metallothionein 3): inferred by curator [TRED]; PMID 17202159
- Col2a1 (collagen, type II, alpha 1): inferred by curator [TRRUST]; PMID 29087512, 11447232
- Id3 (inhibitor of DNA binding 3): inferred by curator [TRRUST]; PMID 16216350, 29087512
- Dhfr (dihydrofolate reductase): inferred by curator [TRRUST]; PMID 29087512, 14726517
- Ucp2 (uncoupling protein 2 (mitochondrial, proton carrier)): inferred by curator [TRED, TRRUST]; PMID 17202159, 11150307, 29087512
- Alox8 (arachidonate 8-lipoxygenase): inferred by curator [TRED, TRRUST]; PMID 17202159, 14711820, 29087512
- Mgp (matrix Gla protein): inferred by curator [TRRUST]; PMID 29087512, 19306294
- Pcyt1a (phosphate cytidylyltransferase 1, choline, alpha isoform): inferred by curator [TRED, TRRUST]; PMID 10744779, 17202159, 29087512
- B4galnt1 (beta-1,4-N-acetyl-galactosaminyl transferase 1): inferred by curator [TRRUST]; PMID 29087512, 24102378
- Hspa1b (heat shock protein family A (Hsp70) member 1B): inferred by curator [TRED]; PMID 17202159
- Ets1 (Ets proto-oncogene 1, transcription factor): inferred by curator [TRRUST]; PMID 16300938, 29087512
